microRNA set: nucleosomal DNA binding
Species: Homo sapiens
Database: miEAA, miRPathDB GO Molecular function mature

microRNAs (12):
- hsa-miR-548o-3p
- hsa-miR-100-5p
- hsa-miR-3654
- hsa-miR-4261
- hsa-miR-5692a
- hsa-miR-495-3p
- hsa-miR-3688-3p
- hsa-let-7c-3p
- hsa-miR-1-5p
- hsa-miR-548ar-3p
- hsa-miR-7-2-3p
- hsa-miR-7-1-3p
